# lncRNA catabolic process

Organism: Macaca mulatta
Source: Gene Ontology annotations
Aspect: biological process
Evidence codes: IEA electronic annotation

The chemical reactions and pathways resulting in the breakdown of lncRNAs, non-coding RNAs over 200 nucleotides in length.

Genes annotated directly (3):
- F6RTA2: involved in, IEA
- WDR82 (WD repeat domain 82): involved in, IEA
- ZC3H4 (zinc finger CCCH-type containing 4): involved in, IEA

Identifier: GO:0110064
Synonyms: lncRNA breakdown; lncRNA catabolism; lncRNA degradation
Parent terms: is a RNA catabolic process
